Organism: Candida albicans SC5314
Source: Gene Ontology annotations
Aspect: biological process
Evidence codes: IBA biological aspect of ancestor; IEA electronic annotation

Genes annotated directly (4):
- CAALFM_C107610CA (uncharacterized protein): acts upstream of or within, IEA
- CAALFM_C305010CA (DNA helicase): acts upstream of or within, IEA | involved in, IBA
- HMI1 (ATP-dependent 3'-5' DNA helicase): involved in, IBA
- MGM101 (Mgm101p): involved in, IBA

Further genes annotated to more specific terms (38):
- RDH54 (DNA-dependent ATPase)
- RAD51 (recombinase)
- PPH3 (phosphoprotein phosphatase PP4 catalytic subunit)
- SLD5 (DNA replication protein)
- DLH1 (recombinase)
- CAALFM_CR03340CA (uncharacterized protein)
- PSF2 (DNA replication protein)
- RFA1 (replication factor A subunit protein)
- RAD52 (recombinase)
- CAALFM_C504790CA (uncharacterized protein)
- CAALFM_C600540WA (uncharacterized protein)
- CDC54 (MCM DNA helicase complex subunit)
- SMC5
- CAALFM_C107980CA (uncharacterized protein)
- CDC46 (MCM DNA helicase complex subunit)
- RAD1 (ssDNA endodeoxyribonuclease)
- RAD54 (DNA-dependent ATPase)
- CDC47 (DNA replication licensing factor MCM7)
- MCM3 (MCM DNA helicase complex subunit)
- MCM2 (MCM DNA helicase complex subunit)
- CAALFM_C500230CA (endonuclease)
- RAD59 (Rad59p)
- CAALFM_C400460CA (translocase)
- SEM1
- SGS1 (ATP-dependent DNA helicase)
- MEC3 (Mec3p)
- MCM6 (MCM DNA helicase complex subunit)
- MRE11 (MRX complex nuclease subunit)
- SMC6
- RAD57 (putative DNA-dependent ATPase)
- MCD1 (kleisin alpha)
- CAALFM_C407220CA (cohesin-loading factor complex subunit)
- MPH1 (3'-5' DNA helicase)
- MMS21 (SUMO ligase)
- REV3 (Rev3p)
- RFA2 (Rfa2p)
- CDC45 (DNA replication initiation factor)
- CAALFM_C112830CA (uncharacterized protein)

GO term: recombinational repair
A DNA repair process that involves the exchange, reciprocal or nonreciprocal, of genetic material between the broken DNA molecule and a homologous DNA region.
Identifier: GO:0000725
Parent terms: is a DNA repair; is a DNA recombination
Child terms with annotated genes: double-strand break repair via homologous recombination (38); recombinational interstrand cross-link repair (2); mitochondrial double-strand break repair via homologous recombination (1)
